manganese ion binding (GO:0030145)
Rattus norvegicus, miEAA, GO Annotations indirect mature

microRNAs (1):
rno-miR-145-5p
